Set: NCI-H1623
Species: Homo sapiens
Database: Harmonizome dataset Klijn et al., Nat. Biotechnol., 2015 Cell Line Gene CNV Profiles
Description: disease: adenocarcinoma; non-small cell lung cancer (lung primary) (Cell Line Ontology, CLO_0008005)
Set type: cell line
Association: gene-cell line associations by copy number variation of gene across cell lines
Measurement: copy number variation by microarray

High copy number (1643):
MIR4782, SLC35F5, POGZ, MAD1L1, ADAP1, SNX8, NUDT1, EIF3B, MRM2, NXPH1, LOC100128374, MIR4655, COX19, SPATS2, TMEM184A, CYP2W1, TFAMP1, PSMG3, PSMG3-AS1, ZFAND2A, LOC100506191, LOC654342, LOC401296, LOC100507642, LINC00624,
MIOS, LOC100131257, C1GALT1, RPA3, MIR3683, GGT8P, FAM20C, GLCCI1, THEM5, KPLCE, LCE1D, LCE1E, LCE1C, LCE1B, LCE1A, KPRP, LCE1F, MAFK, MCRS1, KCNH3, BCL9, LOC100132111, ACTR3BP2, ACP6, UMAD1,
C2CD4D, CHD1L, FOXK1, GPR146, MIR339, EIF2AK1, AIMP2, MICALL2, LCE2A, LCE4A, LCE2C, LCE2B, LCE2D, SPRR2G, SPRR2C, PRR9, S100A10, LORICRIN, LELP1, THEM4, LCE3D, LCE3E, LCE3A, LCE3B, LCE3C,
AP5Z1, PLEKHO1, SPRR1B, ANP32E, CA14, APH1A, VPS45, C1orf54, CIART, LOC442497, FOXL3-OT1, LOC100131372, FLJ44511, PDGFA, PMS2, MRPS21, OCM, RSPH10B, CCZ1, ZNF815P, MIR4656, UNCX, SPRR2D, MMD2, PAPOLB,
RNF216P1, RADIL, INTS1, WIPI2, RBAK, RBAK-RBAKDN, RBAKDN, LOC100128653, ZNF890P, MOS, IQCE, CARD11, DAGLB, SLC29A4, RAC1, ACTB, RNF216-IT1, AMZ1, TTYH3, GNA12, UGT1A4, UGT1A5, UGT1A10, UGT1A8, UGT1A6,
UGT1A7, UGT1A9, UGT1A3, DNAJB3P, GJA5, CHST12, RPRD2, FAM186B, SPRR2A, SPRR2E, SPRR2B, FSCN1, LOC100288712, LOC100505938, S100A7, PRPF3, RNF216, TNRC18, FBXL18, ICA1, MROH2A, LOC100286922, UGT1A1, MIR589, LOC100129484,
HJURP, MSL3B, LCE6A, SDK1, MIR5698, NUP210L, COL28A1, BRAT1, USP42, LFNG, MIR4648, KDELR2, TARP, ZNF12, PMS2CL, TARS2, ZNF853, GRID2IP, ZDHHC4, INTS15, CYTH3, KDM5A, GATAD2B, CHLSN, S100A1,
S100A6, S100A13, S100A14, S100A16, S100A5, S100A4, S100A3, S100A2, S100A7A, S100A8, S100A7P3, S100A12, CTNNA2, PHF14, UBE2Q1, CHRNB2, TDRD10, OTUD7B, GPR141, CHTOP, PGLYRP4, FAM220A, DNAJC22, SLC4A5, EMX1,
SPRR4, SFXN5, RAB11FIP5, RTKN, C2orf81, DCTN1, DCTN1-AS1, WDR54, HMGA1P8, ASIC1, INO80B-WBP1, WBP1, MOGS, CCDC142, MRPL53, INO80B, SMARCD1, ILF2, SNAPIN, SETDB1, ENSA, ECM1, FALEC, LINGO4, RORC,
LBX2, PCGF1, LBX2-AS1, TTC31, DQX1, TLX2, AUP1, LOXL3, HTRA2, DOK1, EXOC6B, SKAP2, ADAR, GPD1, ARID2, SPRR2F, AHR, MYG1, RIIAD1, RSPH10B2, PFDN5, TUBA1C, S100A9, CCZ1B, TUFT1,
ESPL1, TDRKH, MRPL9, SHE, FBXO41, SMYD5, PRADC1, DYSF, IL6R, CCT7, ITGB7, PGLYRP3, CDC14C, ZNF740, NOTO, CSAD, PRPH, ZNF638-IT1, ZNF638, SPRR1A, AQP5, SLC61A1, HRNR, SMCP, M1AP, KRT72,
RARG, TROAP, C1QL4, IVL, NPR1, APLF, FBXO48, KRT73, KRT74, RACGAP1, AQP6, MCL1, CELF3, SPR, TGFA, PPIAL4C, LINC00869, FAM231D, LOC642441, LOC388692, LOC645262, LOC100293748, FCGR1CP, KRT5, LINC00938,
MIR4257, ADAMTSL4, H2BC21, H2AC21, H2AC20, BOLA3-DT, SV2A, BOLA1, H2BC20P, H3C15, H4C15, H2AC19, MTMR11, SF3B4, KRT71, SCAF11, AQP2, BZW2, FAIM2, LOC283332, ARNT, CTSK, COX14, AAAS, BCDIN3D-AS1,
BCDIN3D, SP7, ALMS1, TUBA1B, TUBA1A, SNX27, LRRC72, TRGC1, TET3, BOLA3, LOC100335030, SOSTDC1, MTHFD2, EGR4, MOB1A, ADD2, KRT82, LOC100507201, LRRTM1, PROKR1, MIR554, CGN, SCIN, SCN8A, C1D,
KRT2, CERS2, LARP4, TPRKB, POLE4, PAIP2B, NAT8, NAT8B, CERS5, PPIAL4E, PPIAL4F, FLJ37786, LOC645166, NBPF15, PPIAL4D, KRT77, KRT1, LINC01124, RNVU1-18, HK2, MYT1L, TIMCC, DNAAF10, H2BC18, H3C13,
H3C14, H4C14, FCGR1A, H2AC18, PER3P1, SP5, ALMS1P1, LOC100505921, DUSP11, TEX261, ANKRD53, SNRPG, PCYOX1, MIR1285-2, TIA1, CYP26B1, SLC38A4, CCDST, FLG2, CRNN, NCKAP5L, ATG101, STAMBP, TMBIM6, KRT4,
ARL2BPP2, KRT76, KRT3, NR4A1, TAMALIN, ACVR1B, FIGNL2, C2orf78, EIF2AK3, DNAH6, RND1, MIR4701, ADCY6, CACNB3, ETV1, FMNL3, PRPF40B, KRT75, LOC100506125, DDX23, KRT84, WNT1, SPMIP11, DRC1, ACTR3,
LOC100499194, KMT2D, DDN, C2orf42, PLAG1, ARL4A, RHEBL1, LCE5A, CRCT1, DHH, LMBR1L, ARHGAP25, LOC343052, SLC27A3, KRT78, KRT79, REG1A, REG1CP, REG3A, PXDN, LIMA1, CDC42SE1, ATP8B2, KRT6A, SNAR-H,
MLLT11, RPTN, LOC100131107, S100A11, TCHHL1, TCHH, BMP10, ANTXR1, SCNM1, TIPE2, TNFAIP8L2-SCNM1, LYSMD1, VPS72, TMOD4, PIP5K1A, OR7E91P, FIGLA, RFX5, LOC100507670, ZNF687, PI4KB, CD8A, PSMD4, RMND5A, PSMB4,
SELENBP1, FAM186A, MPHOSPH10, REG3G, LOC90784, SCN9A, MIR4779, SNORD94, IMMT, ACVRL1, PTCD3, REG1B, MRPL35, KCNK3, MIR4264, POLR1A, NAGK, SCN1A, LOC100507562, DIP2B, SLC35F6, CLEC4F, NR1H2, MCEE, CD8B,
VAX2, GAD1, ERICH2, ATP6V1B1, PNO1, NAPSA, PPP3R1, TLK1, FOXI3, SPMIP9, MIR5000, MIR1293, FUNDC2P2, SUCLG1, KITLG, NBPF14, DHRS9, FASTKD1, KLHL41, BBS5, POLD1, METTL8, LOC645949, XIRP2, DPYSL5,
FMO5, SEMA4F, AQP10, LOC100131510, CD207, PPIG, MEIS1-AS3, INTS3, ACTG2, DCAF17, PLEK, LRRTM4, CGB8, CGB7, CGB1, CGB2, SNAR-G1, SNAR-G2, DGUOK, CGB5, PHOSPHO2-KLHL23, CFAP210, PHOSPHO2, LOC1720, SCN7A,
TTC21B-AS1, TTC21B, LOC100506124, TRABD2A, ARF3, KCNA7, SNRNP70, WNT10B, NTF4, PRKAG1, FKBP11, DRC2, SLC4A8, KRT6B, NFU1, GFPT1, GKN1, RNF103-CHMP3, LETMD1, SLC11A2, CSRNP2, ANXA9, TMT1A, C1orf56, MINDY1,
PRUNE1, BNIPL, VWDE, KRT6C, THSD7A, OSBPL8, CERS6, MIR4774, HIGD1C, GORASP2, FAM95A, TFCP2, CHMP3, RNF103, STAC3, STEAP3, KDM3A, EIPR1, TACR1, BBS10, SEMA6C, GABPB2, LOC100130502, OTOF, LINC00299,
CSRNP3, KANSL2, SNORA2A, MIR1291, SNORA2C, GNAQ, MEIS1, SNORA2B, CCNT1, MEOX2, STK39, TMEM37, KLHL23, SNORA36C, AAK1, TRPM4, CTSS, LRP2, CERS6-AS1, KLHL29, HJV, POLR3GL, ANKRD35, TXNIP, PEX11B,
RBM8A, GNRHR2, ANKRD34A, ITGA10, WDR43, LIX1L, B3GALT1, LIN7B, C19orf73, NAPSB, TPM3, PPFIA3, MIR4751, FSHR, NRXN1, ATF5, PCBP1, ATF1, LYLDT1, LOC100132330, PIAS3, NUDT17, MIR4436A, ANKRD36BP2, RPIA,
REEP1, NUP62, EIF2AK2, LALBA, ABCB11, ANAPC1P1, OR8S1, ANKRD33, CSRP2, MIR4778, LINC01816, ASAP2, KCNC3, SNORD92, SNORD53, ALK, CNRIP1, DBI, GALNT14, LOC100128857, SPRR3, SPIB, SNX13, DUSP6, HRC,
CGB3, LHB, RUVBL2, PCBP1-AS1, GYS1, FTL, BAX, PDIA6, DHDH, G6PC2, ZDHHC17, PMS1, EIF2B4, GTF3C2, SNX17, ZNF513, FTH1P3, SSB, METTL5, GALNT6, ST3GAL5, PRKAR1B, CELA1, HAX1, MGAT4C,
GALNT3, BIN2, UBAP2L, KRT7, LINC00298, LOC284600, SCN2A, ASPRV1, SELENOI, SIX3-AS1, DYNC1I2, SIX3, LOC100130417, TGOLN2, SLC25A12, SLC30A3, CAD, LOC100507073, SPDYA, METTL25, AGBL5, ATL2, SPRED2, KLF11, POLR3C,
GOLPH3L, TRMT61B, SIX2, CCDC59, RNVU1-7, NBPF11, CEP68, TMEM214, DNMT3A, SMYD1, FABP1, SLC6A16, LINC01118, C1QL2, LINC01126, MIR4780, LOC100506114, MYBPC2, EMC10, GARIN5A, KRCC1, SYT1, MIR4429, KRT85, TCF7L1,
MIR3126, JOSD2, MIR4324, PPM1G, PLGLB1, RGPD1, MARCO, MIR933, ATP5MC3, MIR4433A, MAPRE3, SOCS5, TMPRSS12, SLC66A3, FLJ41757, KLK2, GTF3C2-AS1, MIR1301, ATP6V1C2, RHOQ, ROCK2, ZNF804A, TMTC3, NOSTRIN, SPC25,
KHK, RNF115, GKN2, KLK3, LOC100505774, ATF2, APOB, EMILIN1, OST4, GPATCH11, GRB14, ALX1, KLKP1, SILC1, QPCT, PIGF, ANP32D, KLK4, ELFN1, SULT6B1, TAFA2, CGREF1, MXD1, ZFP36L2, THADA,
PRR30, CRIPT, ZC3H11D, TRAPPC12, C2orf76, PREB, ABHD1, TULP2, PPP1R15A, MYO3B, GULP1, ATP6V1E2, METAP1D, CENPO, HAT1, ETAA1, GPHRA, CEP290, OSGEPL1, PPP4R3B, GNA14, PDZK1, CD160, ORMDL1, MIR1252,
RPS11, SNORD35B, MIR150, RCN3, SNORD35A, SNORD34, SNORD33, RPL13A, VRK2, ATRAID, SLC5A6, MPV17, LOC390937, RLIG1, UBR3, POU6F1, LOC100506274, CYS1, MIR3190, MIR3191, PNPT1, NAP1L1, DAZAP2, CFAP141, LTAP1,
MIR190B, TCF23, MEIS3, SCN3A, SMAGP, CIB4, LOC728084, GREB1, RMDN2, RETSAT, ARHGEF1, THNSL2, NOP53, PCARE, SNORD23, TMEM277P, KLK1, NUCB1, LBH, MSH6, C19orf48P, SNORD88A, SNORD88B, ACP4, POLR1F,
PLB1, SNORD88C, FAM110C, DHX34, SNORD32A, CIMIP5, MIR3146, TMEM106B, PRKCE, VSNL1, FBXO11, ALDH16A1, FLT3LG, BBC3, PPP1CB, ITGB1BP1, EHD2, HORMAD1, CAPN14, RAD51AP2, ATOH8, STRN, TMSB10, KLK15, CFAP36,
IL4I1, MIR4750, CRIM1, FCGRT, INAFM1, CCDC9, CIMIP2C, DNAJC5G, KCMF1, TRIM54, UCN, RXYLT1, TTC22, CIMAP2, LOC285074, MYADML, ANKRD20A8P, GJA8, LINC01119, ABCG5, EN1, FLJ33534, GRWD1, ADAM17, LCLAT1,
PREPL, KCNJ14, BABAM2, ALKAL2, EVA1A, TBC1D17, ATAD2B, GALM, COBLL1, CYTH2, PTH2, LMTK3, RASSF9, ASB3, OXER1, GFY, HAAO, SH3YL1, ACP1, CYBRD1, KASH5, ADCY3, LINC02874, LINC00592, DTNB,
SLC38A11, LINC01122, SNORA70F, LINC01304, LOC100506235, NTS, TMEM196, MIR561, EPAS1, RTN2, PPM1N, LOC727803, MYT1L-AS1, MCFD2, MBOAT2, HEATR5B, PSAT1, NAV3, AVPR1A, LOC390956, LRPPRC, LOC100132057, LINC01138, RAB1A, LOC100288798,
ANKAR, SIGLEC11, ADI1, SLC6A15, GPR75-ASB3, TMEM247, CEP78, ABCG8, PLGLB2, LOC730268, RGPD2, COLEC11, CAMKMT, SLC8A1, PPP1R21, PIH1D1, LOC100505824, HYDIN2, NBPF12, SLC17A7, E2F7, KRT81, LRRIQ1, SIGLEC16, FOXN2,
LOC100652897, TOGARAM2, KRT80, PDK1, MIR5087, YPEL5, TRIB2, GEN1, ODC1, CAPN13, SP1, MIR4749, PNKP, PTOV1, FANCL, CEBPZOS, PTOV1-AS1, CEBPZ, DIRC1, SNORA80B, NOL10, ARHGAP9, GCFC2, KRTCAP3, NRBP1,
IFT172, SNTG2, PRKD3, LOC100506014, NDUFAF7, DLX1, DLX2, POMC, MIR3606, MARS1, ZSWIM9, FNDC4, CLIP4, PLEKHA4, STON1, SMC6, LOC100506405, HNRNPLL, TEAD2, SOX11, PELI1, DKKL1, MIR4431, AKT1S1, GLI1,
BICRA, GNLY, ELMOD3, ASPDH, USP39, SFTPB, C2orf68, MRPL19, NTSR2, CD37, ADGRF3, E2F6, HPCAL1, CPSF3, CLHC1, XDH, UBXN2A, RPS27A, FUZ, MED25, NPAS1, C5AR2, C5AR1, RRM2, ANXA4,
SNRNP27, GMCL1, STON1-GTF2A1L, MTIF2, LOC727944, CENPA, LINC00570, AP2A1, LINC00487, LIG1, SLC3A1, MIR4430, KLK5, KLK6, MIR548AE1, MYF6, LTBP1, MYF5, ACTR2, THUMPD2, ITGA6, GPHRB, LOC284561, NBPF9, H1-7,
ZNF641, VIT, EHD3, KLK8, PPFIA2, PRORSD1P, TTC7A, SNAR-F, GPR32, ID2, ACSS3, KLK9, SLC8A2, ID2-AS1, NAPA, SYT3, CCDC88A, CPT1C, KPTN, ASXL2, MFSD2B, PPM1B, LRRC4B, NAPA-AS1, MIR4434,
R3HDM2, KCNF1, LOC100505923, SAE1, EML6, ARHGAP35, SLC8A1-AS1, ZNF541, AFTPH, FOSB, VASP, COL3A1, DENND4B, CRTC2, PJVK, PLEKHA3, FKBP7, SLC39A1, LRATD1, SLC1A4, MYH14, LOC400940, PPP1R12C, HSPBP1, TMEM150B,
BRSK1, LOC100506869, EFEMP1, PPP6R1, SRSF7, ERCC1, POLR1G, TPO, IAH1, RPL28, SERTAD2, PHLDA1, USP15, PLA2G4C, LIN7A, YWHAQ, LOC100505716, MIR3681, CAPG, MIR3125, PPM1H, KCNK12, CERKL, CYP1B1-AS1, OR10AD1,
TAF1B, GRHL1, CALM2, LOC728989, CCDC141, MIR1246, TGFB1, TMEM150A, VAMP5, VAMP8, RNF181, SYNGR4, GRIN2D, ASNSD1, VRK3, GGCX, MSH2-OT1, LOC100509764, KRT86, KRT83, HADHB, LGALSL, KDELR1, ZC3H4, DHCR24,
TMEM160, LINC01115, CNTN1, GEMIN6, CDKL4, UGP2, TSPAN19, RPS7, RNASEH1-DT, LINC01249, RNASEH1, SCAF1, BCL2L12, IRF3, RRAS, LOC339807, ADM5, PRMT1, MIR5088, MON2, GTF2A1L, B3GNT2, MIR5192, MIR1245A, MIR1245B,
KIF3C, PTRHD1, LOC284950, NOSIP, SLC16A7, TMEM238, GCKR, LINC01121, HOXD1, HAGLR, KICS2, VPS54, ODAD1, SELENOW, PSME4, PRR12, SULT2A1, SPTBN1, ACYP2, CARD8, MIR3682, GPR75, CHAC2, TMEM178A, ERLEC1,
TSPYL6, PRRG2, HOXD4, HOXD3, MIR10B, CYP1B1, ZNF114, EMP3, TMEM143, MIR617, TMEM18, KCNS3, RPL23AP32, C19orf81, CD79A, NT5C1B, PPP1R13L, FOXRED1, TMEM190, CARD8-AS1, CCDC97, DCDC2C, TNNI3, TNNT1, RAB10,
SHANK1, PUM2, KLK12, KLK11, KLK7, KLK10, VPS13A, MIR4261, SLC40A1, DMRTC2, RPS19, KMT5C, SH2D6, NT5C1B-RDH14, FIZ1, ZNF524, SRBD1, LDAH, LOC100505736, RPUSD4, OPA3, LOC728819, OTOGL, KCNC2, LPIN1,
MIR548S, PRKRA, GPR155, MIR4262, TP53I3, FKBP1B, WDCP, SF3B6, CREB3L4, HDAC7, RAB13, JTB, FSIP2, ZNF865, ZNF784, CCDC106, ZNF581, ZNF580, LINC01465, MTA3, B9D2, U2AF2, ITGA4, CMPK2, SIGLEC9,
EVX2, HOXD9, MAT2A, HOXD12, HOXD13, HOXD10, HOXD11, LOC100630918, HOXD8, HOXD-AS2, CALCRL, FEZ2, SRGAP1, TFPI, STRN4, OSR1, MIR4757, SNAR-D, SNAR-A8, ZNF473CR, ZNF473, SNAR-B2, SNAR-B1, SNAR-A14, SNAR-A11,
SNAR-A10, SNAR-A7, SNAR-A6, SNAR-A5, SNAR-A4, SNAR-A9, MIR320E, TIRAP, IZUMO2, BIRC6, RASGRP3, IL11, COX6B2, GARIN5B, RDH14, MIRLET7I, MIR4437, GPR4, FKRP, RASIP1, MAMSTR, LOC375196, BCL11A, LOC644838, BCKDHA,
LHCGR, YIPF4, ARHGEF33, SOS1, FUT2, SLC48A1, IGLON5, VSIG10L, LOC100507006, CCDC85A, MIR4263, LINC00486, MSTN, NEUROD1, MIR618, CYRIA, CHN1, ITPRID2, EXOSC5, TMEM91, COL5A2, MIR3129, UBE2E3, DYNC2LI1, ZNF385B,
HIBCH, C12orf56, SESTD1, LINC01116, RPS27, INHBE, SRPRA, TTC27, CLDND2, MSGN1, C19orf84, NKG7, LIM2, HADHA, DCPS, MIR4699, DDIT3, DHX57, DNAAF3, ZNF579, INHBC, CDC42EP3, MKRN9P, MIR616, MBD6,
PDIA3P1, CABP5, CIMIP6, NOP2, PLEKHH2, PRKD2, SOS1-IT1, SENP1, TSKS, LOC650157, RTN4, ELSPBP1, STPG4, BSPH1, SNAR-C3, SNAR-A3, SNAR-A2, SNAR-A12, SNAR-C5, SNAR-C4, SNAR-C1, SNAR-C2, SNAR-A1, SNAR-A13, SIRAL1,
LOC100288911, RNF144A, SP9, CIRSR, TPRX1, SCRN3, TMEM86B, SYT5, PTPRH, FUT2BP, MAP4K3, EPS8L1, MORN2, CWC22, SRD5A2, MTX2, RPL18, COMMD1, LYPD4, DBP, SPHK2, CCT4, CLEC11A, GAREM2, SACK1E,
CA11, EPN1, XPOT, LINC00954, LRIG3, B3GNT8, PDE11A, RAPGEF4-AS1, LOC100271832, PRKCG, GNG8, CD33, CHD4, RAPGEF4, MYADM, LOC400958, SNAR-E, AP2S1, LOC728730, PTGIR, SIGLEC17P, PFN4, LNPK, RSAD2, GRASLND,
IFFO1, PPP1R1C, MIR1258, KCNG3, SIGLECL1, MIR548AD, RBKS, LINC00309, CTU1, SIGLEC7, MRPL33, LOC100127974, SCARNA11, DNAJC27-AS1, LOC100507377, WDR75, MIR4765, WDPCP, IZUMO1, OSBPL6, NABP1, ALLC, BABAM2-AS1, RAPGEF3, H3P6,
CHRNA1, NLRC4, TSLIG3A, NCKAP1, GSEC, WIPF1, MIR558, INPP1, ENDOU, AKAP19, AXL, LOC100506457, VPS13A-AS1, MIR4432, NDUFA3, TFPT, DNAJC27, COX7A2L, CYP2S1, SULT2B1, PRKAB2, BCYRN1, DGKB, SIGLEC10, LENG8,
ATXN7L3B, ERCC2, BSND, TMEM61, HS1BP3, LPAR5, LENG9, HNRNPUL1, WDR35, GLIPR1L2, TTC32, CRX, EFR3B, KLC3, MATN3, GAPDH, CCDC184, CDC42EP5, EML4, LOC100129434, CAPS2, NTN5, PIANP, CYP2A6, COL2A1,
LINC01305, PRPF31, NANOS2, ZNF384, ING4, NCOA1, LOC100131373, ACRBP, FLJ31356, CAVIN2, DBIL5P2, EPCAM, UBE2S, FUT1, ZSWIM2, LOC100129083, CNOT3, LOC100506474, FGF21, HP11026, DPY30, GEMIN7, ZNF296, SPACA4, SPAST,
DACT3, DACT3-AS1, SLC30A6, LOC100506047, GDF7, SLC1A5, MSH2, SLC4A1AP, TBK1, LILRA2, MDH1, FAM161A, LILRA1, FAM228A, SUPT7L, FAM228B, MYO1B, RBM45, TTYH1, LOC100507630, ITGAV, CLASRP, STAT4, STAT1, LENG1,
MIR559, PPP1R37, RHOB, GLIPR1L1, RDH13, CACNG7, LOC100128905, HSD17B14, CYP2G1P, ZNF628, NAT14, LOC388942, PFKM, ASB8, LINC02898, LAIR2, ST3GAL4
